HSF1 (heat shock transcription factor 1)
Homo sapiens, ChEA3 tissue library, retina

Content: genes co-expressed with the factor in samples of this tissue

Co-expressed genes (300):
TMUB1, MAP2K2, INTS1, CORO1B, FBXW5, THAP4, AGPAT2, GFUS, TRAF7, PNPLA6, MAP3K11, PPP6R1, SLC25A39, RABL6, SLC52A2, RNPEPL1, GNB2, FAM174C, ZNF282, RNF123, RITA1, CAPN1, ZNF408, NADK, SKIC2,
ATG2A, IPO4, APEH, CPTP, SHARPIN, ZC3H3, GAK, PCNX3, YIPF2, POR, KIAA2013, PGAP6, CRAT, MAPKAPK3, SND1, SCRIB, RELA, RPS2, SCYL1, SLC27A4, ST6GALNAC4, RER1, SDF4, POLRMT, COASY,
MAEA, ABHD17A, ADRM1, AKT1S1, PLEKHM2, MAF1, PKN1, YIF1A, MRPL37, RFXANK, MDH2, SNAPC2, POLR2E, ARAP1, APRT, CLCN7, TBL3, VARS1, TEAD4, NUDT22, SHKBP1, COMT, BCAR1, PPP1CA, CLUH,
RPN1, MRPS2, TMEM115, AP5Z1, SLC38A12, PTDSS2, TBC1D9B, UNC93B1, NSMF, MAP1S, SNX8, SCAF1, JOSD2, SLC35C1, PRDX5, CSNK1G2, SPATA2L, ZNF205, PIGQ, PRKD2, FDX2, PTPN23, DHX37, SURF4, CTU2,
EIF3G, TMEM102, RFX1, DDOST, NCLN, SIRT6, TMCO4, NOC4L, COPE, PHLDB3, TRABD, NCKAP5L, MROH1, MRPL38, LYPLA2, GMPPB, WDR24, CCDC61, DNM2, P4HB, PRKCSH, INTS5, GALK1, GPS1, LMF2,
MRPL12, SLC33A2, PIEZO1, LMAN2, MTX1, UBXN6, SYNGR2, ZNF524, ZNF593, CCDC106, ABCB8, ORMDL2, AGTRAP, INF2, BCKDK, ZNF628, ASB6, SPR, EMD, HM13, SLC67A1, SF3A2, EEF2, RNH1, AXIN1,
ICAM3, MVB12A, RAB1B, RPS6KB2, UNC45A, UROD, PNKP, VAC14, PES1, STRN4, ZNF579, TADA3, HOMER3, SRM, BAK1, MRPL2, ZFPL1, MPG, SLC25A1, RPLP1, EEF1D, GPX1, SEC13, NME4, NELFB,
AP5B1, HGH1, HS1BP3, SYMPK, TM9SF1, GIPC1, HLA-C, DNAAF5, DGKZ, SSU72, CANT1, RGS19, SBF1, SH3GL1, HMGXB3, RAB5C, SIGMAR1, BRMS1, TMEM161A, GFER, BORCS8-MEF2B, GALE, TRIP6, FPGS, MEPCE,
MEN1, ELOVL1, COMMD5, NOB1, SEPTIN9, TRADD, AGAP3, SLC9A1, ASL, DNAJB12, NCOR2, DGKQ, RPS28, PHB1, ANXA11, KIF1C, SYDE1, DOLK, CENPB, ISOC2, RBM42, CCDC22, BCAT2, RNF26, GRHPR,
CHMP1A, POLDIP2, TPRA1, IMP4, INPPL1, MBD3, SLC35B2, PGLS, CTDSP1, DTX2, ELL, NOL6, PSMB8, TAF6, RPS6KA4, PTPA, DAP, BCL9L, TLCD1, TEN1, TICAM1, EIF4G1, PTGES2, GIT1, PSMB10,
RPP25L, MAP2K7, MSRB1, MRPS12, PLEC, CTDP1, TUBGCP2, GPAA1, FLII, CCDC102A, IL17RC, TMEM250, EHD1, HPS1, RPL18A, CDC42EP1, XKR8, NPRL3, SLC66A1, CASKIN2, XAB2, RAVER1, TIMM13, FBXL9P, PEPD,
STK11, RHOD, CERS2, JMJD8, EPHB4, TFE3, RPL28, CYB5R3, GLI4, ZNF777, GRWD1, SLC10A3, WDR46, LSM10, NUCB1, TBC1D22A, RAB34, ZGPAT, ARHGDIA, WDR81, CCDC86, ZNF598, SLC35E4, ZNRD2, BRI3
